# Witteveen-Kolk syndrome

Organism: Xenopus laevis
Source: Alliance of Genome Resources disease annotations
Evidence codes: IEA electronic annotation

An autosomal dominant intellectual developmental disorder characterized by distinctive facial features, microcephaly, short stature, and mildly impaired intellectual development with delayed cognitive and motor development and subtle anomalies on MRI-brain imaging that has material basis in heterozygous mutation in the SIN3A gene on chromosome 15q24.

Associated genes (2):
- sin3a.L (SIN3 transcription regulator family member A L homeolog): implicated via orthology, IEA based on SIN3A (Hsa)
- sin3a.S (SIN3 transcription regulator family member A S homeolog): implicated via orthology, IEA based on SIN3A (Hsa)

Identifier: DOID:0070803
Synonyms: SIN3A-RELATED DISORDERS; WITKOS
Parent terms: is a autosomal dominant intellectual developmental disorder
